Organism: Homo sapiens
Source: DSigDB
Evidence: PubChem bioassay activity

Targets (5):
- HTR1B (5-hydroxytryptamine receptor 1B)
- HTR1A (5-hydroxytryptamine receptor 1A)
- HTR1E (5-hydroxytryptamine receptor 1E)
- HTR1F (5-hydroxytryptamine receptor 1F)
- HTR1D (5-hydroxytryptamine receptor 1D)

Compound: Eletriptan
